Organism: Homo sapiens
Source: Gene Ontology annotations
Aspect: biological process
Evidence codes: IBA biological aspect of ancestor; IEA electronic annotation; ISS sequence or structural similarity

Genes annotated directly (3):
- TUBA1A (tubulin alpha 1a): involved in, IEA
- TRNP1 (TMF1 regulated nuclear protein 1): involved in, ISS; IBA; IEA
- GLI2 (GLI family zinc finger 2): involved in, ISS

Further genes annotated to more specific terms (17):
- AGTPBP1 (ATP/GTP binding carboxypeptidase 1)
- ATP7A (ATPase copper transporting alpha)
- CBLN1 (cerebellin 1 precursor)
- CEND1 (cell cycle exit and neuronal differentiation 1)
- COQ8B (coenzyme Q8B)
- DLL1 (delta like canonical Notch ligand 1)
- FAIM2 (Fas apoptotic inhibitory molecule 2)
- FOXP2 (forkhead box P2)
- GRID2 (glutamate ionotropic receptor delta type subunit 2)
- KIF14 (kinesin family member 14)
- KNDC1 (kinase non-catalytic C-lobe domain containing 1)
- LHX1 (LIM homeobox 1)
- NRXN1 (neurexin 1)
- OPHN1 (oligophrenin 1)
- PROX1 (prospero homeobox 1)
- WHRN (whirlin)
- ZNF365 (zinc finger protein 365)

GO term: cerebellar cortex morphogenesis
The process in which the anatomical structure of the cranial nerves are generated and organized. The cerebellar cortex is a thin mantle of gray matter that covers the surface of each cerebral hemisphere. It has a characteristic morphology with convolutions (gyri) and crevices (sulci) that have specific functions. Six layers of nerve cells and the nerve pathways that connect them comprise the cerebellar cortex. Together, these regions are responsible for the processes of conscious thought, perception, emotion and memory as well as advanced motor function.
Identifier: GO:0021696
Parent terms: is a anatomical structure morphogenesis; part of cerebellum morphogenesis; part of cerebellar cortex development
Child terms with annotated genes: cerebellar granular layer morphogenesis (7); cerebellar molecular layer morphogenesis (2); cerebellar Purkinje cell layer morphogenesis (10); cerebellar cortex formation (14); cerebellar cortex structural organization (2)
